Relations of Homo sapiens BTBD18 in curated interaction databases, through Pathway Commons

BTBD18 interacts with DDX39A (BioGRID) [PMID 32393512]; EGFR (BioGRID) [PMID 28065597]; NXF1 (IntAct/BioGRID) [PMID 32296183]; TRIM33 (BioGRID) [PMID 31753913].